Organism: Homo sapiens
Source: miEAA, miRWalk GO mature

microRNAs (7):
- hsa-miR-27a-3p
- hsa-miR-26b-5p
- hsa-miR-33b-5p
- hsa-miR-33a-5p
- hsa-miR-758-3p
- hsa-miR-26a-5p
- hsa-miR-19a-3p

microRNA set: GO0032488 cdc42 protein signal transduction
